L-arginine transmembrane transporter activity
Sus scrofa, Gene Ontology annotations

Enables the transfer of L-arginine from one side of a membrane to the other.

Identifier: GO:0061459
Synonyms: arginine transmembrane transporter activity; L-arginine transporter activity
Parent terms: is a basic amino acid transmembrane transporter activity; is a L-amino acid transmembrane transporter activity
Aspect: molecular function
Evidence codes: IBA biological aspect of ancestor; IEA electronic annotation

Genes annotated directly (3):
- SLC66A1 (solute carrier family 66 member 1): enables, IBA; IEA
- SLC7A2 (solute carrier family 7 member 2): enables, IBA; IEA
- TMEM44 (transmembrane protein 44): enables, IBA

Genes annotated directly: enables, IEA (7):
- SLC7A3 (solute carrier family 7 member 3)
- LOC100628233 (cationic amino acid transporter 3-like)
- SLC25A15 (solute carrier family 25 member 15)
- LOC100523609 (cationic amino acid transporter 3)
- SLC38A9 (solute carrier family 38 member 9)
- SLC22A2 (solute carrier family 22 member 2)
- SLC7A1 (solute carrier family 7 member 1)
